Glycine chenodeoxycholate
Homo sapiens, DSigDB

Evidence: text mining of abstracts

Genes named with it (1):
- CASP3 (caspase 3): PMID 21691107, 22809502, 20825559, 21693187, 20675006
